inorganic anion transport (GO:0015698)
Saccharomyces cerevisiae, YeastEnrichr library GO Biological Process 2018

Set type: genes annotated to a Gene Ontology biological process

Genes (17):
SUL2, SUL1, CTO1, ARR3, GTR1, YHL008C, DIC1, PHO90, PHO84, PHO89, PHO87, ATR1, BOR1, FPS1, SSU1, PHO91, OAC1
